Organism: Rattus norvegicus
Source: Rat Genome Database disease ontology annotations
Evidence codes: ISO sequence orthology

Genes annotated directly (1):
- Madd (MAP-kinase activating death domain): ISO from OMIM; ISO from ClinVar PMID:25741868

Disease: NEURODEVELOPMENTAL DISORDER WITH DYSMORPHIC FACIES, IMPAIRED SPEECH, AND HYPOTONIA
An autosomal recessive disorder characterized by global developmental delay and impaired intellectual development with poor speech and language acquisition.
Identifier: DOID:9004709
Synonyms: NEDDISH
Parent terms: is a Facies; is a Neurodevelopmental Disorders; is a Muscle Hypotonia; is a speech disorder
